Set: Human papillomavirus type 166 E7 (gene: E7)
Species: Homo sapiens
Database: Enrichr library Virus-Host PPI P-HIPSTer 2020
Set type: human proteins that interact, or are predicted to interact, with a virus or viral protein
Resource: http://phipster.org/

Genes (36):
- SRC (SRC proto-oncogene, non-receptor tyrosine kinase)
- GLIS3 (GLIS family zinc finger 3)
- SUMO2 (small ubiquitin like modifier 2)
- RBL2 (RB transcriptional corepressor like 2)
- PCBP1 (poly(rC) binding protein 1)
- RB1 (RB transcriptional corepressor 1)
- RAD23B (RAD23 nucleotide excision repair protein B)
- PFAS (phosphoribosylformylglycinamidine synthase)
- SUMO1 (small ubiquitin like modifier 1)
- BRCA1 (BRCA1 DNA repair associated)
- UBC (ubiquitin C)
- VCAM1 (vascular cell adhesion molecule 1)
- ITGA4 (integrin subunit alpha 4)
- SMAD3 (SMAD family member 3)
- TARS1 (threonyl-tRNA synthetase 1)
- EGFR (epidermal growth factor receptor)
- ZNF726P1 (zinc finger protein 726 pseudogene 1)
- KHSRP (KH-type splicing regulatory protein)
- FN1 (fibronectin 1)
- SQSTM1 (sequestosome 1)
- GRB2 (growth factor receptor bound protein 2)
- HDLBP (high density lipoprotein binding protein)
- UBD (ubiquitin like modifier D)
- HSPA5 (heat shock protein family A (Hsp70) member 5)
- MSN (moesin)
- EZR (ezrin)
- DPPA5 (developmental pluripotency associated 5)
- EGR1 (early growth response 1)
- STAT3 (signal transducer and activator of transcription 3)
- ELAVL1 (ELAV like RNA binding protein 1)
- PCBP2 (poly(rC) binding protein 2)
- RBL1 (RB transcriptional corepressor like 1)
- IGF2BP1 (insulin like growth factor 2 mRNA binding protein 1)
- CSNK2A1 (casein kinase 2 alpha 1)
- HNRNPK (heterogeneous nuclear ribonucleoprotein K)
- VARS1 (valyl-tRNA synthetase 1)
